Organism: Rattus norvegicus
Source: Gene Ontology annotations
Aspect: molecular function
Evidence codes: IBA biological aspect of ancestor; IEA electronic annotation; ISO sequence orthology

Genes annotated directly (1):
- Pomk: enables, IEA; IBA; ISO

Further genes annotated to more specific terms (20):
Pfkfb4, Gne, Galk2, Gck, Hkdc1, Pfkfb1, Hk2, Hk1, Pfkl, Xylb, Rbks, Pfkp, Khk, Pfkfb3, Nagk, Pfkfb2, Galk1, Pfkm, Hk3, Fggy

GO term: carbohydrate kinase activity
Catalysis of the transfer of a phosphate group, usually from ATP, to a carbohydrate substrate molecule.
Identifier: GO:0019200
Parent terms: is a kinase activity
Child terms with annotated genes: galactokinase activity (2); hexokinase activity (5); ketohexokinase activity (1); ribokinase activity (1); D-xylulokinase activity (1); phosphofructokinase activity (7); N-acylmannosamine kinase activity (2); D-ribulokinase activity (1); N-acetylgalactosamine kinase activity (1); N-acetylglucosamine kinase activity (1)
